Gene list: Ectopic ossification familial type
Species: Homo sapiens
Database: Enrichr library Rare Diseases AutoRIF Gene Lists
Set type: genes associated with a disease
Resource: https://amp.pharm.mssm.edu/geneshot/

Genes (32):
SRY E2F2 RBL1 SMAD4 ACVR1 RSPRY1 STX16 E2F1 OSCAR IHH SMAD1 PTH BMPR2 IFITM5 ALX4 RBL2 GNAS GHRH E2F4 VDR SOX9 SOX10 TNFRSF11B PIP COL11A2
NPPC COL6A1 IGF1 SHH CTNNB1 PRB1 CNP
